PMC6421631-LSA-2018-00207 TableS2.xlsx-LSC up-GP6
Homo sapiens, Enrichr library Rummagene signatures

Study: PMC6421631
Set type: gene sets mined from supplementary tables of open-access papers
Resource: https://rummagene.com/

Labelled up (122):
ABLIM1, AGFG2, AGT, ALS2CL, AMELX, AMELY, ANXA9, ARIH2, B4GALT4, BCL11A, BIN1, BPHL, CACYBP, CCND1, CDC37L1, CDK14, CEP76, CFHR1, CFHR2, CLDN18, CMKLR2, COL6A1, COL7A1, CPT2, CTSZ,
CYP2R1, DBT, DCAF4, DCAF4L1, DCAF4L2, DCAKD, DLG3, DST, ETS1, EVPL, FBXO9, GAN, GATA1, GEMIN6, GLRA2, GPATCH1, GPR4, GRIK5, HCFC1, HDAC6, HJURP, IGF1R, INO80B, IRF6, ISG20,
ITFG2, ITGA10, ITGB3, ITGB4, JAG2, JRKL, KANK1, KAZN, KEL, LAMB2, LGALSL, LLPH, LPP, MAB21L2, MAF, MAPK7, MED20, MFSD6, MID2, MMP11, MPHOSPH9, MSR1, MTUS1, MYO10, N4BP1,
NCLN, NF1, NF2, NTRK3, OTUD4, PDLIM5, PEX1, PEX5, PIK3C3, PIK3IP1, PPP1R3D, PPP1R9A, PRKDC, PRLH, PTMS, RBPMS, RCAN1, RNASEH2B, RSU1, SALL2, SENP6, SLC1A2, SLC25A42, SLC9A5, SLIT2,
SMAD6, SRPK3, STAM2, TMEM140, TMPRSS11D, TNIK, TOP3B, TRIM23, TRIM33, TSPAN5, TSPAN9, UBR2, UBR4, UNC5B, VEGFB, WDFY3, YBX1, ZBED4, ZC3H7B, ZCCHC4, ZFP36L1, ZMYM5
